Organism: Homo sapiens
Source: DSigDB
Evidence: kinase inhibitor profiling, GSK panel

Targets (4):
- PRKCH (protein kinase C eta): 5.1% of control activity at 1uM
- ROCK1 (Rho associated coiled-coil containing protein kinase 1): 7.92% of control activity at 0.1uM; 6.27% of control activity at 1uM
- ROCK2 (Rho associated coiled-coil containing protein kinase 2): 10.03% of control activity at 0.1uM; 9.55% of control activity at 1uM
- RPS6KB1 (ribosomal protein S6 kinase B1): 7.0% of control activity at 1uM

Compound: GSK269962B
